microRNA set: CCDC43
Species: Homo sapiens
Database: miEAA, NPInter mature

microRNAs (40):
hsa-miR-1178-3p, hsa-miR-125a-3p, hsa-miR-1266-5p, hsa-miR-1271-5p, hsa-miR-1298-5p, hsa-miR-1321, hsa-miR-138-2-3p, hsa-miR-149-3p, hsa-miR-188-3p, hsa-miR-200b-3p, hsa-miR-200c-3p, hsa-miR-205-3p, hsa-miR-2054, hsa-miR-3065-3p, hsa-miR-3152-3p, hsa-miR-3157-5p, hsa-miR-330-3p, hsa-miR-345-5p, hsa-miR-362-3p, hsa-miR-374b-3p, hsa-miR-379-3p, hsa-miR-411-3p, hsa-miR-4270, hsa-miR-429, hsa-miR-4305,
hsa-miR-4328, hsa-miR-514a-3p, hsa-miR-514b-3p, hsa-miR-520g-3p, hsa-miR-520h, hsa-miR-532-3p, hsa-miR-548b-3p, hsa-miR-548c-3p, hsa-miR-600, hsa-miR-617, hsa-miR-664a-3p, hsa-miR-767-3p, hsa-miR-875-3p, hsa-miR-877-3p, hsa-miR-942-5p
